BL5655 (ANKS3)
Homo sapiens, Harmonizome dataset NURSA Protein Complexes

Set type: protein complex
Association: protein-protein complex associations by identification of protein in complex recovered using IP-MS
Measurement: protein complex by immuno-precipitation followed by mass spectrometry

Genes (114):
EEF1G, PKD1L3, TMPO, ANKS6, PCDH15, UBQLN4, NMNAT1, EEF1A2, TARDBP, TOP2B, RPLP2, ROBO1, RPL10A, EEF1A1, DSG1, U2AF1, LMNA, HSPA8, RPL8, SPACA7, LYZ, RARS1, DDX17, MYH9, GTF2I,
LARS1, TUBB2A, MATR3, GCN1, MYO6, PKM, IARS1, RBBP8NL, CLTC, MYL6, SMARCC2, NEK7, FASN, LRRC1, PUF60, DSP, EXOSC6, RPL11, PARP1, PTPRD, TOP2A, RPS8, VIM, SSNA1, TRIM21,
HSPA5, TUBA1C, ESCO2, TUBA3E, HSPA6, KLHL7, LOC391722, ANKS3, RUVBL2, TUBB, UBQLN1, HSPA1L, SND1, UBA52, PTBP1, RAB38, IGFBP3, RPL14, TTN, EPRS1, PCBP2, IRF2BP2, NUMA1, DCD, TXN,
POLDIP3, HSP90AB1, HSP90AA1, DDX21, SF3B3, RBBP7, WIPI2, NPM1, TUBB6, PCBP3, PCBP1, NUCLEOLIN, ACTG1, XIAP, HNRNPK, IQGAP1, DIABLO, THEMIS, ACTG2, TUBB4B, PRPF19, HNRNPU, CCT4, FHL3, SRP14,
MTDH, HNRNPR, HSPA2, HNRNPC, PDCD10, HNRNPM, TRIM28, DIAPH3, HSPA1B, PLEKHH3, HSPB1, FLNA, CCT5, DDX59
